Organism: Rattus norvegicus
Source: Rat Genome Database disease ontology annotations
Evidence codes: ISO sequence orthology

Genes annotated directly (6):
- Acp5 (acid phosphatase 5, tartrate resistant): ISO from ClinVar PMID:21217752
- Eed (embryonic ectoderm development): ISO from ClinVar PMID:25741868
- Nf1 (neurofibromin 1): ISO from CTD PMID:25119042
- Sars2 (seryl-tRNA synthetase 2, mitochondrial): ISO from ClinVar PMID:17576681
- Snrnp200 (small nuclear ribonucleoprotein U5 subunit 200): ISO from ClinVar
- Suz12 (SUZ12 polycomb repressive complex 2 subunit): ISO from CTD PMID:25119042

Further genes annotated to more specific terms (29):
- Adamts2 (ADAM metallopeptidase with thrombospondin type 1 motif, 2)
- Ankrd11 (ankyrin repeat domain 11)
- Bap1 (BRCA1 associated deubiquitinase 1)
- Cd3g (CD3 gamma subunit of T-cell receptor complex)
- Chd4 (chromodomain helicase DNA binding protein 4)
- Dync1h1 (dynein cytoplasmic 1 heavy chain 1)
- Fmo3 (flavin containing dimethylaniline monoxygenase 3)
- Glmn (glomulin, FKBP associated protein)
- Gnaq (G protein subunit alpha q)
- Gnptab (N-acetylglucosamine-1-phosphate transferase subunits alpha and beta)
- Hras (HRas proto-oncogene, GTPase)
- Igf1r (insulin-like growth factor 1 receptor)
- Irf2bpl (interferon regulatory factor 2 binding protein-like)
- Kcnh1 (potassium voltage-gated channel subfamily H member 1)
- Kcnq5 (potassium voltage-gated channel subfamily Q member 5)
- Kdm5b (lysine demethylase 5B)
- Lrrc56 (leucine rich repeat containing 56)
- Nras (NRAS proto-oncogene, GTPase)
- Phip (PHIP subunit of CUL4-Ring ligase complex)
- Piezo2 (piezo-type mechanosensitive ion channel component 2)
- Ptch1 (patched 1)
- Slc26a3 (solute carrier family 26 member 3)
- Smc1a (structural maintenance of chromosomes 1A)
- Smpd1 (sphingomyelin phosphodiesterase 1)
- Stxbp1 (syntaxin binding protein 1)
- Syp (synaptophysin)
- Tek (TEK receptor tyrosine kinase)
- Usp9x (ubiquitin specific peptidase 9, X-linked)
- Vars2 (valyl-tRNA synthetase 2, mitochondrial)

Disease: Pigmented Nevus
A nevus containing melanin. The term is usually restricted to nevocytic nevi (round or oval collections of melanin-containing nevus cells occurring at the dermoepidermal junction of the skin or in the dermis proper) or moles, but may be applied to other pigmented nevi.
Identifier: DOID:9005120
Synonyms: Melanocytic Nevi; Melanocytic Nevus; Pigmented Nevi
Parent terms: is a Nevus
Child terms with annotated genes: large congenital melanocytic nevus (7); mongolian spot (14); Blue Nevus (7); Nevus of Ota (2); Spindle Cell Nevus (1)
